GO term: delta-catenin binding
Species: Homo sapiens
Database: Gene Ontology annotations
Description: Binding to the delta subunit of the catenin complex.
Identifier: GO:0070097
Parent terms: is a protein binding
Aspect: molecular function
Evidence codes: IDA direct assay; IEA electronic annotation; IPI physical interaction; ISS sequence or structural similarity

Genes annotated directly (11):
- PTPRT (protein tyrosine phosphatase receptor type T): enables, IPI with UniProtKB:P30999 PMID:16973135; IEA
- PLEKHA7 (pleckstrin homology domain containing A7): enables, IDA PMID:19041755
- PTPRJ (protein tyrosine phosphatase receptor type J): enables, IPI with CTNND1 PMID:12370829; IPI with CTNND1 PMID:19332538
- DACT3 (dishevelled binding antagonist of beta catenin 3): enables, ISS; IEA
- DACT2 (dishevelled binding antagonist of beta catenin 2): enables, ISS; IEA
- PLPP3 (phospholipid phosphatase 3): enables, IPI with CTNND1 PMID:20123964
- ABL1 (ABL proto-oncogene 1, non-receptor tyrosine kinase): enables, IEA
- DACT1 (dishevelled binding antagonist of beta catenin 1): enables, ISS; IEA
- CDH26 (cadherin 26): enables, IDA PMID:28051089
- CCDC85B (coiled-coil domain containing 85B): enables, IPI with CTNND1 PMID:25009281; IPI with CTNND2 PMID:25009281
- CDH24 (cadherin 24): enables, IPI with CTNND1 PMID:12734196
